GO term: small protein activating enzyme binding
Species: Rattus norvegicus
Database: Gene Ontology annotations
Description: Binding to a small protein activating enzyme, such as ubiquitin-activating enzyme.
Identifier: GO:0044388
Parent terms: is a enzyme binding
Aspect: molecular function
Evidence codes: IEA electronic annotation; ISO sequence orthology; ISS sequence or structural similarity

Genes annotated directly (5):
- Park7 (Parkinsonism associated deglycase): enables, ISS; ISO
- Sae1 (SUMO1 activating enzyme subunit 1): enables, IEA; ISO
- Sumo1 (small ubiquitin-like modifier 1): enables, ISO
- Uba2 (ubiquitin-like modifier activating enzyme 2): enables, IEA; ISO
- Ube2i (ubiquitin-conjugating enzyme E2I): enables, ISO
